UDP-glucose transmembrane transporter activity
Danio rerio, Gene Ontology annotations

Enables the transfer of a UDP-glucose from one side of a membrane to the other. UDP-glucose is a substance composed of glucose in glycosidic linkage with uridine diphosphate.

Identifier: GO:0005460
Parent terms: is a pyrimidine nucleotide-sugar transmembrane transporter activity
Aspect: molecular function
Evidence codes: IBA biological aspect of ancestor

Genes annotated directly (1):
- slc35b1 (solute carrier family 35 member B1): enables, IBA
